Organism: Homo sapiens
Source: Probes & Drugs

Targets (4):
- HDAC8 (histone deacetylase 8): cellular pActivity 4.65
- HDAC1 (histone deacetylase 1): cellular pActivity 4.43
- HDAC11 (histone deacetylase 11): cellular pActivity 8.4
- HDAC6 (histone deacetylase 6): cellular pActivity 5.96

Compound: HDAC11-IN-3
